Structure: hand
Species: Mus musculus
Database: Alliance of Genome Resources curated wild-type expression
Identifier: EMAPA:17428
Parent terms: is a autopod; part of forelimb
Child terms with annotated genes: hand mesenchyme (314); hand skin (31); palmar pad (18); carpus (24); metacarpal-phalangeal joint (3); hand epithelium (33); hand joint (44); forelimb digit (299); hand skeleton (99); hand muscle (4); forelimb interdigital region (170); metacarpus (39); hand bone (89); hand connective tissue (6)
Aspect: anatomical structure
Further genes annotated only to more specific terms: 409

Genes expressed here (646):
- Abcg1: (TS28, RT-PCR)
- Abi1: (TS28, RT-PCR)
- Abtb2: (TS23, RNA in situ) PMID:21267068
- Ace: (TS28, RT-PCR)
- Ache: (TS28, RT-PCR)
- Acta1: (TS28, RT-PCR)
- Actn3 (actinin alpha 3): (TS23, RNA in situ) PMID:21267068
- Ada: (TS28, RT-PCR)
- Adam2: (TS28, RT-PCR)
- Adamtsl2: (TS25, RNA in situ) PMID:17509843; (TS23, RNA in situ) PMID:21267068
- Adarb2: (TS23, RNA in situ) PMID:21267068
- Adcy4: (TS28, RT-PCR)
- Adgra3: (TS23, RNA in situ) PMID:21267068
- Adgrg2 (adhesion G protein-coupled receptor G2): (TS23, RNA in situ) PMID:21267068
- Adk: (TS28, RT-PCR)
- Adora2b: (TS28, RT-PCR)
- Aebp2: (TS23, RNA in situ) PMID:21267068
- Aff3: (TS20, RNA in situ) PMID:24763282
- Ager: (TS28, RT-PCR)
- Ahsg (alpha-2-HS-glycoprotein): (TS23, RNA in situ) PMID:21267068
- Ak2: (TS28, RT-PCR)
- Akt1: (TS28, RT-PCR)
- Alas2: (TS28, RT-PCR)
- Amy: (TS28, RT-PCR)
- Angptl1: (TS23, RNA in situ) PMID:21267068
- Angptl2: (TS23, RNA in situ) PMID:21267068
- Ano6: (TS21, RT-PCR) PMID:33497014
- Anxa5: (TS28, RT-PCR)
- Apaf1 (apoptotic peptidase activating factor 1): (TS23, knock-in reporter) PMID:9753320
- Apc: (TS28, RT-PCR)
- Apex1: (TS23, RNA in situ) PMID:21267068
- Apoe: (TS28, RT-PCR)
- Appl2: (TS23, RNA in situ) PMID:21267068
- Arg1: (TS28, RT-PCR)
- Arl8b: (TS23, RNA in situ) PMID:21267068
- Arpp21: (TS23, RNA in situ) PMID:21267068
- Art1: (TS23, RNA in situ) PMID:21267068; (TS28, RT-PCR)
- Atf3: (TS28, RT-PCR)
- Atp6v0d1: (TS28, RT-PCR)
- Atp6v1b1: (TS23, RNA in situ) PMID:21267068
- Atp8b2: (TS23, RNA in situ) PMID:21267068
- Atrx: (TS20, RNA in situ) PMID:21672208; (TS21, RNA in situ) PMID:21672208
- Aurkb (aurora kinase B): (TS28, RT-PCR)
- Bad (BCL2-associated agonist of cell death): (TS28, RT-PCR)
- Bag1: (TS28, RT-PCR)
- Bak1: (TS28, RT-PCR)
- Barx2: (TS23, RNA in situ) PMID:21267068
- Bax: (TS21, RNA in situ) PMID:10075839; (TS20, RNA in situ) PMID:10075839; 1 more
- Bcar1 (breast cancer anti-estrogen resistance 1): (TS28, RT-PCR)
- Bcl2: (TS20, immunohistochemistry) PMID:8030757; (TS21, immunohistochemistry) PMID:8030757; 1 more
- Bcl2l1: (TS28, RT-PCR)
- Bcl6: (TS28, RT-PCR)
- Bhlha9: (TS22, knock-in reporter) PMID:24852374; (TS23, knock-in reporter) PMID:24852374; 2 more
- Bid: (TS28, RT-PCR)
- Bmp2: (TS20, RNA in situ) PMID:11850178; (TS21, RNA in situ) PMID:10075839; 1 more
- Bmp4: (TS20, RNA in situ) PMID:11850178; (TS21, RNA in situ) PMID:10075839
- Bmp7: (TS20, RNA in situ) PMID:11850178; (TS20, RNA in situ) PMID:10075839; 2 more
- Bmp8a: (TS28, RT-PCR)
- Bmpr1a: (TS21, RNA in situ) PMID:10631181
- Braf: (TS28, RT-PCR)
- Brca1: (TS28, RT-PCR)
- Brca2: (TS28, RT-PCR)
- Cacnb3: (TS28, RT-PCR)
- Camk2b: (TS28, RT-PCR)
- Camk4: (TS28, RT-PCR)
- Casp2: (TS28, RT-PCR)
- Casp3: (TS20, immunohistochemistry) PMID:31221560
- Cck (cholecystokinin): (TS28, RT-PCR)
- Ccl9: (TS28, RT-PCR)
- Ccn4: (TS21, RNA in situ) PMID:19185060; (TS23, RNA in situ) PMID:21267068
- Ccna2: (TS28, RT-PCR)
- Ccnb1: (TS28, RT-PCR)
- Ccnd1: (TS28, RT-PCR)
- Ccnd2: (TS28, RT-PCR)
- Ccndbp1: (TS28, RT-PCR)
- Ccng1: (TS28, RT-PCR)
- Ccr2: (TS28, RT-PCR)
- Cd2: (TS28, RT-PCR)
- Cd22: (TS28, RT-PCR)
- Cd247: (TS28, RT-PCR)
- Cd38: (TS28, RT-PCR)
- Cd4: (TS28, RT-PCR)
- Cd40: (TS28, RT-PCR)
- Cd44: (TS28, RT-PCR)
- Cd47: (TS28, RT-PCR)
- Cd53: (TS28, RT-PCR)
- Cd55 (CD55 molecule, decay accelerating factor for complement): (TS28, RT-PCR)
- Cd7: (TS28, RT-PCR)
- Cd79b: (TS28, RT-PCR)
- Cdc42: (TS28, RT-PCR)
- Cdh1: (TS28, RT-PCR)
- Cdh13: (TS23, RNA in situ) PMID:21267068
- Cdh5: (TS23, RNA in situ) PMID:30225906; (TS23, RNA in situ) PMID:33347679; 2 more
- Cdk5: (TS20, western) PMID:9438340; (TS28, RT-PCR); 1 more
- Cdk5r1: (TS22, RNA in situ) PMID:9438340; (TS20, western) PMID:9438340; 1 more
- Cdkn1a: (TS20, knock-in reporter) PMID:29872106; (TS22, knock-in reporter) PMID:29872106; 1 more
- Cebpz (CCAAT/enhancer binding protein zeta): (TS28, RT-PCR)
- Cep250: (TS28, RT-PCR)
- Chrnb1: (TS23, RNA in situ) PMID:21267068
- Chst5: (TS23, RNA in situ) PMID:21267068
- Chuk: (TS28, RT-PCR)
- Cidec: (TS28, RT-PCR)
- Cited1: (TS23, RNA in situ) PMID:21267068
- Clgn: (TS28, RT-PCR)
- Cnbp: (TS28, RT-PCR)
- Cnr1: (TS28, RT-PCR)
- Col10a1: (TS24, RNA in situ) PMID:11850178
- Col11a1: (TS23, RNA in situ) PMID:21267068
- Col1a1: (TS25, RNA in situ) PMID:19235726
- Col2a1: (TS21, RNA in situ) PMID:11850178; (TS20, RNA in situ) PMID:22708793; 2 more
- Col4a1: (TS28, RT-PCR)
- Cox4i1: (TS28, RT-PCR)
- Cp: (TS28, RT-PCR)
- Cped1: (TS23, RNA in situ) PMID:21267068
- Cr1l (complement C3b/C4b receptor 1 like): (TS28, RT-PCR)
- Crabp2: (TS23, RNA in situ) PMID:21267068
- Crip1: (TS28, RT-PCR)
- Crlf1: (TS23, RNA in situ) PMID:21267068
- Csnk2a1 (casein kinase 2, alpha 1 polypeptide): (TS28, RT-PCR)
- Csrp3: (TS23, RNA in situ) PMID:21267068
- Ctcf: (TS28, RT-PCR)
- Ctnnb1: (TS28, RT-PCR)
- Cxcl12: (TS28, RT-PCR); (TS21, RNA in situ) PMID:21038449
- Cxcl14 (C-X-C motif chemokine ligand 14): (TS21, RNA in situ) PMID:21038449
- Cxxc4: (TS23, RNA in situ) PMID:21267068
- Cybb: (TS28, RT-PCR)
- Cyp26b1: (TS20, RNA in situ) PMID:24733397; (TS22, RNA in situ) PMID:24733397
- Cyp7b1: (TS28, RT-PCR)
- Daam1: (TS20, RNA in situ) PMID:15533824
- Dach1: (TS21, RNA in situ) PMID:10502109; (TS22, RNA in situ) PMID:10502109
- Dach2: (TS22, RNA in situ) PMID:11287190
- Dad1: (TS28, RT-PCR)
- Dag1: (TS28, RT-PCR)
- Dbx2: (TS21, RT-PCR) PMID:33497014; (TS20, RT-PCR) PMID:33497014
- Dcx: (TS23, RNA in situ) PMID:21267068
- Ddx3x: (TS28, RT-PCR)
- Dgcr2: (TS28, RT-PCR)
- Dkk1: (TS23, RNA in situ) PMID:21267068
- Dlx1: (TS23, RNA in situ) PMID:21267068
- Dlx5 (distal-less homeobox 5): (TS21, RNA in situ) PMID:12895028
- Dnajc2: (TS28, RT-PCR)
- Dnajc3: (TS28, RT-PCR)
- Drd1: (TS28, RT-PCR)
- Drd2: (TS28, RT-PCR)
- Drd4: (TS28, RT-PCR)
- Dsc2: (TS28, RT-PCR)
- Dvl2: (TS28, RT-PCR)
- Dvl3: (TS28, RT-PCR)
- Dync1i1: (TS23, RNA in situ) PMID:21267068
- Ebf3: (TS23, RNA in situ) PMID:21267068
- Ecm1: (TS24, RT-PCR) PMID:7608209; (TS24, northern) PMID:7608209
- Edn1: (TS28, RT-PCR)
- Eef1a1: (TS28, RT-PCR)
- Eef1a2: (TS28, RT-PCR)
- Efna1: (TS21, RNA in situ) PMID:8903354
- Efna5: (TS21, RNA in situ) PMID:8903354
- Efnb1: (TS20, RNA in situ) PMID:8903354; (TS22, RNA in situ) PMID:8903354
- Efs: (TS28, RT-PCR)
- Egf: (TS28, RT-PCR)
- Ei24: (TS28, RT-PCR)
- En1 (engrailed 1): (TS28, RT-PCR)
- Eno2 (enolase 2, gamma neuronal): (TS28, RT-PCR)
- Eno3: (TS28, RT-PCR)
- Epcam: (TS23, RNA in situ) PMID:21267068
- Ephb4: (TS28, RT-PCR)
- Erbb2: (TS28, RT-PCR)
- Erg: (TS23, RNA in situ) PMID:10704859
- Esr1: (TS28, RT-PCR)
- Ets2: (TS20, RNA in situ) PMID:12128217
- Eva1a: (TS23, RNA in situ) PMID:21267068
- Exo1: (TS23, RNA in situ) PMID:21267068
- Eya4 (EYA transcriptional coactivator and phosphatase 4): (TS20, RNA in situ) PMID:9887327
- Ezh2: (TS28, RT-PCR)
- Ezr: (TS28, RT-PCR)
- F7: (TS28, RT-PCR)
- F8: (TS28, RT-PCR)
- Fabp3: (TS28, RT-PCR)
- Fadd: (TS28, RT-PCR)
- Faf1: (TS28, RT-PCR)
- Fam167a: (TS23, RNA in situ) PMID:21267068
- Fas: (TS28, RT-PCR)
- Fbln2: (TS23, RNA in situ) PMID:21267068
- Fbln7 (fibulin 7): (TS23, RNA in situ) PMID:21267068
- Fbp2: (TS28, RT-PCR)
- Fgd1: (TS28, RT-PCR)
- Fgd4: (TS23, RNA in situ) PMID:21267068
- Fgf18: (TS20, RNA in situ) PMID:31290205
- Fgf20 (fibroblast growth factor 20): (TS20, RNA in situ) PMID:11900978
- Fgf4: (TS20, RNA in situ) PMID:1531642
- Fgf8: (TS20, RNA in situ) PMID:11850178; (TS20, RNA in situ) PMID:11118883; 1 more
- Fgf9: (TS28, RT-PCR)
- Fgfr1: (TS28, RT-PCR)
- Fkbp5: (TS28, RT-PCR)
- Fli1: (TS23, RNA in situ) PMID:10704859
- Flot2: (TS28, RT-PCR)
- Flt1: (TS28, RT-PCR)
- Fmo2: (TS23, RNA in situ) PMID:21267068
- Fmod: (TS23, RNA in situ) PMID:21267068
- Fn1: (TS22, RNA in situ) PMID:16911276
- Fndc3a: (TS23, RNA in situ) PMID:21267068
- Fnta: (TS28, RT-PCR)
- Fos: (TS25, immunohistochemistry) PMID:8668344; (TS28, RT-PCR)
- Fosb (Fos B proto-oncogene, AP-1 transcription factor subunit): (TS25, immunohistochemistry) PMID:8668344
- Foxp1: (TS23, RNA in situ) PMID:21267068
- Foxp2: (TS23, RNA in situ) PMID:21267068
- Fpgs: (TS28, RT-PCR)
- Fras1: (TS20, RNA in situ) PMID:12766769
- Frat1: (TS20, knock-in reporter) PMID:10534617
- Frk: (TS28, RT-PCR)
- Fst: (TS23, RNA in situ) PMID:21267068
- Gad1: (TS28, RT-PCR)
- Gal: (TS28, RT-PCR)
- Gas1: (TS28, RT-PCR); (TS21, RNA in situ) PMID:11572986
- Gatm: (TS23, RNA in situ) PMID:21267068
- Gcdh: (TS28, RT-PCR)
- Gck: (TS28, RT-PCR)
- Gcsam: (TS28, RT-PCR)
- Gdf11: (TS20, RNA in situ) PMID:10075854; (TS20, RNA in situ) PMID:10072786; 1 more
- Gdf5: (TS20, RNA in situ) PMID:10631182; (TS20, RNA in situ) PMID:9012517; 3 more
- Gdf6: (TS21, RNA in situ) PMID:12606286; (TS23, RNA in situ) PMID:21267068
- Gdnf: (TS28, RT-PCR)
- Gfy (golgi-associated olfactory signaling regulator): (TS23, RNA in situ) PMID:21267068
- Ghr: (TS28, RT-PCR)
- Ghrh: (TS28, RT-PCR)
- Gjd4: (TS23, RNA in situ) PMID:21267068
- Gli1: (TS21, RNA in situ) PMID:11850178; (TS22, RNA in situ) PMID:11850178; 1 more
- Gli3: (TS21, RNA in situ) PMID:31169497; (TS20, RNA in situ) PMID:9006072; 1 more
- Glipr2: (TS23, RNA in situ) PMID:21267068
- Glis3: (TS22, RNA in situ) PMID:14500813
- Glrp1: (TS28, RT-PCR)
- Gnb1: (TS28, RT-PCR)
- Gpc4: (TS23, RNA in situ) PMID:21267068
- Gpr19: (TS28, RT-PCR)
- Gpr65 (G-protein coupled receptor 65): (TS28, RT-PCR)
- Gpr83: (TS28, RT-PCR)
- Gpx1: (TS21, RNA in situ) PMID:15789223
- Gpx4: (TS21, RNA in situ) PMID:16458079
- Grb2: (TS28, RT-PCR)
- Grid1: (TS28, RT-PCR)
- Grin2b (glutamate receptor, ionotropic, NMDA2B (epsilon 2)): (TS28, RT-PCR)
- Gsdme (gasdermin E): (TS28, RT-PCR)
- Gstt2: (TS28, RT-PCR)
- H2-D1: (TS28, RT-PCR)
- H2-DMa: (TS28, RT-PCR)
- H2-DMb1: (TS28, RT-PCR)
- Hadh: (TS28, RT-PCR)
- Hars1: (TS28, RT-PCR)
- Hccs: (TS28, RT-PCR)
- Hgf: (TS28, RT-PCR)
- Hhip: (TS23, RNA in situ) PMID:21267068
- Hipk3: (TS23, RNA in situ) PMID:21267068
- Hmga2: (TS23, RNA in situ) PMID:21267068
- Hmgn1: (TS22, immunohistochemistry) PMID:16382150; (TS20, immunohistochemistry) PMID:16382150
- Hoxa10: (TS20, RNA in situ) PMID:8625796; (TS20, RNA in situ) PMID:24465181; 1 more
- Hoxa11os: (TS20, RNA in situ) PMID:24465181
- Hoxa13: (TS20, RNA in situ) PMID:19546318; (TS20, RNA in situ) PMID:24465181; 11 more
- Hoxa2 (homeobox A2): (TS28, RT-PCR)
- Hoxa6: (TS28, RT-PCR)
- Hoxa7: (TS28, RT-PCR)
- Hoxa9: (TS20, RNA in situ) PMID:24465181
- Hoxb9: (TS28, RT-PCR)
- Hoxc10: (TS28, RT-PCR)
- Hoxc6: (TS28, RT-PCR)
- Hoxc8: (TS28, RT-PCR)
- Hoxc9 (homeobox C9): (TS28, RT-PCR)
- Hoxd10: (TS20, RNA in situ) PMID:19546318
- Hoxd11 (homeobox D11): (TS20, RNA in situ) PMID:8625796; (TS20, RNA in situ) PMID:10075839; 7 more
- Hoxd12: (TS23, RNA in situ) PMID:21267068; (TS20, RNA in situ) PMID:10075839; 6 more
- Hoxd13: (TS27, RT-PCR) PMID:11850178; (TS20, RNA in situ) PMID:11543619; 11 more
- Hoxd9: (TS23, RNA in situ) PMID:21267068; (TS28, RT-PCR)
- Hspa1l: (TS28, RT-PCR)
- Hspa4l: (TS28, RT-PCR)
- Hspa5: (TS28, RT-PCR)
- Hspb1: (TS28, RT-PCR)
- Hspb2: (TS23, RNA in situ) PMID:21267068
- Hspb3: (TS23, RNA in situ) PMID:21267068
- Hspg2: (TS28, RT-PCR)
- Hsph1: (TS28, RT-PCR)
- Htr1d: (TS28, RT-PCR)
- Htr1f: (TS28, RT-PCR)
- Htr2a: (TS28, RT-PCR)
- Htr2b: (TS28, RT-PCR)
- Htr5a: (TS28, RT-PCR)
- Id1: (TS28, RT-PCR)
- Id2: (TS21, RNA in situ) PMID:20059953; (TS20, RNA in situ) PMID:20059953
- Id3: (TS21, RNA in situ) PMID:20059953; (TS20, RNA in situ) PMID:20059953
- Idh2: (TS28, RT-PCR)
- Igdcc4: (TS23, RNA in situ) PMID:21267068
- Igf1: (TS20, RNA in situ) PMID:10926090; (TS21, RNA in situ) PMID:10926090
- Igf1r (insulin-like growth factor I receptor): (TS20, RNA in situ) PMID:9685224
- Igf2: (TS28, RT-PCR)
- Igf2r: (TS28, RT-PCR)
- Igfbp2: (TS21, RNA in situ) PMID:10926090
- Igfbp4: (TS20, RNA in situ) PMID:15733672
- Igfbp5: (TS21, RNA in situ) PMID:10926090; (TS22, RNA in situ) PMID:9685224; 2 more
- Igfbp7: (TS28, RT-PCR)
- Igh-8: (TS28, RT-PCR)
- Igh-V7183: (TS28, RT-PCR)
- Igkc: (TS28, RT-PCR)
- Ihh: (TS22, RNA in situ) PMID:11850178; (TS24, RNA in situ) PMID:11850178; 1 more
- Il2rg: (TS28, RT-PCR)
- Ilk: (TS28, RT-PCR)
- Inhba: (TS22, RNA in situ) PMID:15963767
- Irf9: (TS28, RT-PCR)
- Irgm1 (immunity-related GTPase family M member 1): (TS28, RT-PCR)
- Irs1: (TS28, RT-PCR)
- Itga2: (TS28, RT-PCR)
- Itga4: (TS28, RT-PCR)
- Itga5 (integrin alpha 5 (fibronectin receptor alpha)): (TS28, RT-PCR)
- Itga6: (TS28, RT-PCR)
- Itga7: (TS28, RT-PCR)
- Itgb1: (TS28, RT-PCR)
- Itgb2: (TS28, RT-PCR)
- Itgb4: (TS28, RT-PCR)
- Itgb5: (TS28, RT-PCR)
- Itgb6: (TS23, RNA in situ) PMID:21267068
- Jak1: (TS28, RT-PCR)
- Jak2: (TS28, RT-PCR)
- Jak3: (TS28, RT-PCR)
- Jun: (TS28, RT-PCR)
- Jund: (TS28, RT-PCR)
- Jup: (TS28, RT-PCR)
- Kank1: (TS23, RNA in situ) PMID:21267068
- Kap: (TS28, RT-PCR)
- Kcnd2 (potassium voltage-gated channel, Shal-related family, member 2): (TS23, RNA in situ) PMID:21267068
- Kcnh1: (TS28, RT-PCR)
- Kcnj12: (TS28, RT-PCR)
- Kcnj2: (TS28, RT-PCR)
- Kcnma1: (TS28, RT-PCR)
- Kctd16: (TS23, RNA in situ) PMID:21267068
- Kdelr2: (TS23, RNA in situ) PMID:21267068
- Kif1b: (TS23, RNA in situ) PMID:21267068
- Kitl: (TS20, RNA in situ) PMID:7536655
- Klf3: (TS28, RT-PCR)
- Klf4 (Kruppel-like transcription factor 4 (gut)): (TS23, RNA in situ) PMID:21267068
- Klhl13: (TS23, RNA in situ) PMID:21267068
- Klhl40: (TS23, RNA in situ) PMID:21267068
- Kmt2c: (TS21, RNA in situ) PMID:16459028
- Kpna1: (TS28, RT-PCR)
- Kpna2: (TS28, RT-PCR)
- Kras (Kras proto-oncogene, GTPase): (TS28, RT-PCR)
- Krt1: (TS22, RNA in situ) PMID:7525178
- Krt10 (keratin 10): (TS22, RNA in situ) PMID:7525178
- Krtap13-20: (TS23, RNA in situ) PMID:21267068
- Lamb3: (TS28, RT-PCR)
- Laptm4a: (TS28, RT-PCR)
- Laptm5: (TS28, RT-PCR)
- Lbx1: (TS20, RNA in situ) PMID:10653966
- Lef1 (lymphoid enhancer binding factor 1): (TS22, RNA in situ) PMID:9362463
- Lep: (TS28, RT-PCR)
- Lepr: (TS28, RT-PCR); (TS23, RNA in situ) PMID:21267068
- Lgals3bp: (TS28, RT-PCR)
- Lgi3: (TS23, RNA in situ) PMID:21267068
- Limk1 (LIM domain kinase 1): (TS28, RT-PCR)
- Lmnb1: (TS28, RT-PCR)
- Lmod3: (TS23, RNA in situ) PMID:21267068
- Lpar1: (TS28, RT-PCR)
- Lpar4: (TS23, RNA in situ) PMID:21267068
- Lrrk2: (TS20, RNA in situ) PMID:20403420
- Ltbp3: (TS23, RNA in situ) PMID:21267068
- Ltbr: (TS28, RT-PCR)
- Lyn: (TS28, RT-PCR)
- Lypd1: (TS20, RNA in situ) PMID:16236524; (TS23, RNA in situ) PMID:21267068
- Macf1: (TS23, RNA in situ) PMID:21267068
- Mag (myelin-associated glycoprotein): (TS28, RT-PCR)
- Map2k6: (TS28, RT-PCR)
- Map3k1: (TS28, RT-PCR)
- Map4k2: (TS28, RT-PCR)
- Mapk1: (TS28, RT-PCR)
- Mapk3 (mitogen-activated protein kinase 3): (TS28, RT-PCR)
- Mapre1: (TS28, RT-PCR)
- Matn1: (TS23, RNA in situ) PMID:21267068
- Mcl1: (TS28, RT-PCR)
- Mcm7: (TS28, RT-PCR)
- Mdm2: (TS28, RT-PCR)
- Mea1: (TS28, RT-PCR)
- Mecom (MDS1 and EVI1 complex locus): (TS25, RT-PCR) PMID:34995520; (TS20, RNA in situ) PMID:34995520; 2 more
- Meis2: (TS21, RT-PCR) PMID:25861444
- Met: (TS20, RNA in situ) PMID:10653966
- Mfsd2a: (TS23, RNA in situ) PMID:21267068
- Mia (MIA SH3 domain containing): (TS23, RNA in situ) PMID:21267068
- Mitf: (TS28, RT-PCR)
- Mkx: (TS20, RNA in situ) PMID:16408284
- Mme (membrane metallo endopeptidase): (TS28, RT-PCR)
- Mmp11: (TS20, RNA in situ) PMID:10075839
- Mmp17: (TS20, knock-in reporter) PMID:28926609; (TS22, knock-in reporter) PMID:28926609
- Mnat1: (TS28, RT-PCR)
- Mns1: (TS28, RT-PCR)
- Msr1: (TS28, RT-PCR)
- Msx1: (TS20, RNA in situ) PMID:8887328; (TS20, RNA in situ) PMID:10075839; 1 more
- Msx2: (TS24, RNA in situ) PMID:12782276; (TS21, RNA in situ) PMID:10075839; 2 more
- mt-Nd3: (TS28, RT-PCR)
- Mtcl1: (TS23, RNA in situ) PMID:21267068
- Mtcp1: (TS28, RT-PCR)
- Mtdh: (TS21, immunohistochemistry) PMID:20736086
- Musk: (TS23, RNA in situ) PMID:21267068
- Mustn1: (TS23, RNA in situ) PMID:21267068
- Mybph: (TS23, RNA in situ) PMID:21267068
- Myf5: (TS23, RNA in situ) PMID:21267068; (TS28, RT-PCR)
- Myh11: (TS28, RT-PCR)
- Myh3: (TS23, RNA in situ) PMID:21267068
- Myh4: (TS23, RNA in situ) PMID:21267068
- Myh7b: (TS23, RNA in situ) PMID:21267068
- Myl1: (TS23, RNA in situ) PMID:21267068
- Myl3: (TS23, RNA in situ) PMID:21267068
- Myl4: (TS23, RNA in situ) PMID:21267068; (TS28, RT-PCR)
- Myl6: (TS28, RT-PCR)
- Mylpf: (TS23, RNA in situ) PMID:21267068
- Mymx: (TS23, RNA in situ) PMID:21267068
- Myod1: (TS22, RNA in situ) PMID:30225906; (TS23, RNA in situ) PMID:33347679; 1 more
- Myog: (TS20, RNA in situ) PMID:16236524
- Myom2: (TS23, RNA in situ) PMID:21267068
- Nbl1 (NBL1, DAN family BMP antagonist): (TS23, RNA in situ) PMID:21267068
- Ncam1: (TS23, RNA in situ) PMID:21267068
- Nedd4l: (TS23, RNA in situ) PMID:21267068
- Nefl: (TS28, RT-PCR)
- Nefm (neurofilament, medium polypeptide): (TS20, immunohistochemistry) PMID:16236524
- Nell2: (TS23, RNA in situ) PMID:21267068; (TS21, RT-PCR) PMID:33497014
- Nf1: (TS28, RT-PCR)
- Ngf: (TS28, RT-PCR)
- Nid1: (TS28, RT-PCR)
- Nos3: (TS28, RT-PCR)
- Notch1: (TS28, RT-PCR)
- Notch2: (TS28, RT-PCR)
- Notch3: (TS28, RT-PCR)
- Notch4: (TS28, RT-PCR)
- Npr2: (TS23, RNA in situ) PMID:21267068
- Nr2c2: (TS28, RT-PCR)
- Nt5e: (TS28, RT-PCR)
- Ntan1: (TS28, RT-PCR)
- Oaz1: (TS28, RT-PCR)
- Ocln: (TS28, RT-PCR)
- Opn1sw: (TS28, RT-PCR)
- Oprl1: (TS28, RT-PCR)
- Otud6b: (TS20, knock-in reporter) PMID:28343629
- P2ry1: (TS28, RT-PCR)
- Pafah1b2: (TS28, RT-PCR)
- Pafah1b3: (TS28, RT-PCR)
- Papss2: (TS23, RNA in situ) PMID:21267068
- Parm1: (TS23, RNA in situ) PMID:21267068
- Pax3: (TS20, RNA in situ) PMID:10653966
- Pax9: (TS22, RNA in situ) PMID:7649395; (TS20, RNA in situ) PMID:7649395
- Pcdha7: (TS23, RNA in situ) PMID:21267068
- Pdgfa: (TS23, RNA in situ) PMID:21267068; (TS28, RT-PCR)
- Pdia3: (TS28, RT-PCR)
- Penk: (TS28, RT-PCR)
- Pepd: (TS28, RT-PCR)
- Phlda1: (TS23, RNA in situ) PMID:21267068
- Pkia: (TS28, RT-PCR)
- Plce1: (TS20, RNA in situ) PMID:12752375
- Plcg1: (TS28, RT-PCR)
- Plpp3: (TS20, RNA in situ) PMID:19123136; (TS20, knock-in reporter) PMID:19123136
- Pml: (TS28, RT-PCR)
- Pon1: (TS28, RT-PCR)
- Pon2: (TS28, RT-PCR)
- Pon3: (TS28, RT-PCR)
- Por: (TS22, western) PMID:10633870; (TS23, RNA in situ) PMID:21267068
- Pou2af1: (TS28, RT-PCR)
- Ppfia4: (TS23, RNA in situ) PMID:21267068
- Ppm1g: (TS28, RT-PCR)
- Ppm1l: (TS23, RNA in situ) PMID:21267068
- Ppox (protoporphyrinogen oxidase): (TS28, RT-PCR)
- Prdm1: (TS21, immunohistochemistry) PMID:12204275
- Prdx2: (TS28, RT-PCR)
- Prdx3 (peroxiredoxin 3): (TS28, RT-PCR)
- Prkaca: (TS28, RT-PCR)
- Prkacb: (TS28, RT-PCR)
- Prkca: (TS28, RT-PCR)
- Prkcd: (TS28, RT-PCR)
- Prkcg: (TS28, RT-PCR)
- Prkch: (TS28, RT-PCR)
- Prkcq (protein kinase C, theta): (TS28, RT-PCR)
- Prkcz: (TS28, RT-PCR)
- Prkd1: (TS28, RT-PCR)
- Prlr: (TS28, RT-PCR)
- Prr32: (TS23, RNA in situ) PMID:21267068
- Prrx1: (TS20, RNA in situ) PMID:9882503
- Prrx2: (TS20, RNA in situ) PMID:9882503
- Prune2: (TS23, RNA in situ) PMID:21267068
- Psap (prosaposin): (TS28, RT-PCR)
- Psen1: (TS28, RT-PCR)
- Psmc1: (TS28, RT-PCR)
- Ptch1: (TS20, RNA in situ) PMID:9882503; (TS22, RNA in situ) PMID:11850178
- Ptch2: (TS22, knock-in reporter) PMID:25448692
- Ptgdr: (TS28, RT-PCR)
- Ptger1: (TS28, RT-PCR)
- Ptger2: (TS28, RT-PCR)
- Ptger3: (TS28, RT-PCR)
- Ptgir: (TS28, RT-PCR)
- Pth1r: (TS22, RNA in situ) PMID:11850178; (TS24, RNA in situ) PMID:11850178
- Ptk2: (TS28, RT-PCR)
- Ptn: (TS28, RT-PCR)
- Ptpn11: (TS28, RT-PCR)
- Ptpn18: (TS28, RT-PCR)
- Pvalb: (TS28, RT-PCR)
- Rab27b: (TS23, RNA in situ) PMID:21267068
- Rad21: (TS28, RT-PCR)
- Ralgps2 (Ral GEF with PH domain and SH3 binding motif 2): (TS23, RNA in situ) PMID:21267068
- Rara: (TS28, RT-PCR)
- Rarg: (TS28, RT-PCR); (TS20, RNA in situ) PMID:2161730
- Rbm20: (TS23, RNA in situ) PMID:21267068
- Rdh10: (TS23, RNA in situ) PMID:21267068; (TS21, RNA in situ) PMID:25861444
- Reep3: (TS23, RNA in situ) PMID:21267068
- Ret: (TS28, RT-PCR)
- Rflna: (TS23, RNA in situ) PMID:21267068
- Rgl2: (TS28, RT-PCR)
- Rgma: (TS23, RNA in situ) PMID:21267068
- Rhod: (TS28, RT-PCR)
- Rida: (TS28, RT-PCR)
- Rnase1: (TS28, RT-PCR)
- Robo1: (TS22, RNA in situ) PMID:33347679; (TS21, RNA in situ) PMID:10433822
- Robo2: (TS23, RNA in situ) PMID:33347679
- Rora: (TS28, RT-PCR)
- Rprm: (TS23, RNA in situ) PMID:21267068
- Rps29: (TS28, RT-PCR)
- Rps4x: (TS28, RT-PCR)
- Rpsa: (TS28, RT-PCR)
- Rras: (TS28, RT-PCR)
- Rrm2: (TS23, RNA in situ) PMID:21267068
- Rspo2: (TS20, RNA in situ) PMID:17035101
- Rspo3: (TS22, RNA in situ) PMID:17035101
- Rspo4: (TS22, RNA in situ) PMID:17035101
- Rtkn: (TS28, RT-PCR)
- Rtl3: (TS23, RNA in situ) PMID:21267068
- Ryk: (TS28, RT-PCR)
- Sall1: (TS23, RNA in situ) PMID:21267068
- Scg3: (TS28, RT-PCR)
- Scx: (TS20, RNA in situ) PMID:16408284; (TS20, RNA in situ) PMID:30225906; 5 more
- Sdf4: (TS28, RT-PCR)
- Sele: (TS28, RT-PCR)
- Sem1: (TS28, RT-PCR)
- Sema3a: (TS21, RNA in situ) PMID:28555754
- Serpinb5: (TS28, RT-PCR)
- Sfrp2 (secreted frizzled-related protein 2): (TS20, RNA in situ) PMID:9739103
- Shh: (TS20, RNA in situ) PMID:11850178
- Shroom3: (TS22, knock-in reporter) PMID:10589677
- Six1: (TS21, RNA in situ) PMID:7720577; (TS22, RNA in situ) PMID:7720577
- Six2: (TS20, RNA in situ) PMID:7720577; (TS21, RNA in situ) PMID:7720577; 1 more
- Slc11a1: (TS28, RT-PCR)
- Slc1a1: (TS28, RT-PCR)
- Slc1a2: (TS28, RT-PCR)
- Slc22a6: (TS28, RT-PCR)
- Slc23a3: (TS28, RT-PCR)
- Slc26a2: (TS28, RT-PCR)
- Slc2a1: (TS28, RT-PCR)
- Slc2a4: (TS28, RT-PCR)
- Slc39a14: (TS23, RNA in situ) PMID:21267068
- Slc40a1: (TS23, RNA in situ) PMID:21267068
- Slc6a12 (solute carrier family 6 (neurotransmitter transporter, betaine/GABA), member 12): (TS28, RT-PCR)
- Slc6a13: (TS28, RT-PCR)
- Slc6a9 (solute carrier family 6 (neurotransmitter transporter, glycine), member 9): (TS28, RT-PCR)
- Slit2: (TS20, RNA in situ) PMID:10349621; (TS21, RNA in situ) PMID:10349621
- Slit3: (TS21, RNA in situ) PMID:10433822; (TS20, RNA in situ) PMID:10349621
- Smc2: (TS28, RT-PCR)
- Smpx: (TS23, RNA in situ) PMID:21267068
- Snai1: (TS21, RNA in situ) PMID:9671584
- Snx31: (TS23, RNA in situ) PMID:21267068
- Sost: (TS20, knock-in reporter) PMID:23994639
- Sostdc1: (TS21, knock-in reporter) PMID:23994639; (TS20, knock-in reporter) PMID:23994639
- Sox14: (TS28, RT-PCR)
- Sox15: (TS28, RT-PCR)
- Sox2 (SRY (sex determining region Y)-box 2): (TS28, RT-PCR)
- Sox4: (TS28, RT-PCR)
- Sox6: (TS28, RT-PCR)
- Sox8: (TS28, RT-PCR)
- Sox9: (TS28, RT-PCR); (TS20, RNA in situ) PMID:25641697; 1 more
- Sp5: (TS22, RNA in situ) PMID:11071760
- Spry1: (TS20, RNA in situ) PMID:19384958
- Spry2: (TS20, RNA in situ) PMID:19384958
- Spry4: (TS23, RNA in situ) PMID:21267068; (TS20, RNA in situ) PMID:29964027; 1 more
- Sqle: (TS28, RT-PCR)
- Sqstm1: (TS28, RT-PCR)
- Srgn: (TS21, RT-PCR) PMID:7574296; (TS20, RT-PCR) PMID:7574296; 1 more
- Srms (src-related kinase lacking C-terminal regulatory tyrosine and N-terminal myristylation sites): (TS28, RT-PCR)
- St8sia1: (TS28, RT-PCR)
- Stat1: (TS28, RT-PCR)
- Stat3: (TS28, RT-PCR)
- Stat5a: (TS28, RT-PCR)
- Stat5b: (TS28, RT-PCR)
- Stmn2: (TS23, RNA in situ) PMID:21267068
- Tac2: (TS28, RT-PCR)
- Tank: (TS28, RT-PCR)
- Tbcc: (TS23, RNA in situ) PMID:21267068
- Tbx2: (TS20, RNA in situ) PMID:8798150
- Tbx3: (TS20, RNA in situ) PMID:8798150
- Tbx4: (TS21, RNA in situ) PMID:21932311; (TS20, RNA in situ) PMID:21932311
- Tbxa2r: (TS28, RT-PCR)
- Tceal3: (TS23, RNA in situ) PMID:21267068
- Tfap2b: (TS23, RNA in situ) PMID:21267068; (TS20, RNA in situ) PMID:26277217; 1 more
- Tfb2m: (TS28, RT-PCR)
- Tgfa: (TS28, RT-PCR)
- Tgfb3: (TS22, RT-PCR) PMID:7574296; (TS21, RT-PCR) PMID:7574296; 1 more
- Thbs1: (TS23, RNA in situ) PMID:21267068
- Tjp1: (TS28, RT-PCR)
- Tkt: (TS28, RT-PCR)
- Tmem119 (transmembrane protein 119): (TS23, RNA in situ) PMID:21267068
- Tmem97: (TS23, RNA in situ) PMID:21267068
- Tmpo: (TS28, RT-PCR)
- Tmtc2: (TS23, RNA in situ) PMID:21267068
- Tnc: (TS23, RNA in situ) PMID:21267068
- Tnf: (TS28, RT-PCR)
- Tnmd: (TS25, RNA in situ) PMID:19235726
- Tnnc2: (TS23, RNA in situ) PMID:21267068
- Tppp3: (TS22, RNA in situ) PMID:19235716; (TS26, RNA in situ) PMID:19235716; 3 more
- Tpsab1: (TS28, RT-PCR)
- Trac: (TS28, RT-PCR)
- Trbv14: (TS28, RT-PCR)
- Trp53: (TS28, RT-PCR); (TS21, RNA in situ) PMID:10075839; 1 more
- Trps1 (transcriptional repressor GATA binding 1): (TS24, RNA in situ) PMID:14516672
- Tsg101: (TS28, RT-PCR)
- Tshz1 (teashirt zinc finger family member 1): (TS21, RNA in situ) PMID:10704881
- Tshz2: (TS21, RNA in situ) PMID:10704881
- Tspan9: (TS23, RNA in situ) PMID:21267068
- Tubb2a: (TS28, RT-PCR)
- Tubb4a: (TS28, RT-PCR)
- Tubb5: (TS28, RT-PCR)
- Ube2h: (TS28, RT-PCR)
- Ufsp1: (TS23, RNA in situ) PMID:21267068
- Uqcrh: (TS23, RNA in situ) PMID:21267068
- Usp10: (TS28, RT-PCR)
- Utrn: (TS28, RT-PCR)
- Vav3: (TS23, RNA in situ) PMID:21267068
- Vcl: (TS28, RT-PCR)
- Vegfb: (TS28, RT-PCR)
- Vill: (TS23, RNA in situ) PMID:21267068
- Vps35: (TS28, RT-PCR)
- Wif1: (TS21, RNA in situ) PMID:19185060
- Wnt1: (TS28, RT-PCR)
- Wnt11: (TS28, RT-PCR)
- Wnt3: (TS28, RT-PCR)
- Wnt3a: (TS28, RT-PCR)
- Wnt5a: (TS28, RT-PCR); (TS23, RNA in situ) PMID:19185060
- Wnt5b: (TS28, RT-PCR)
- Wrnip1: (TS23, RNA in situ) PMID:21267068
- Xiap: (TS28, RT-PCR)
- Xrcc1: (TS28, RT-PCR)
- Ywhah: (TS28, RT-PCR)
- Ywhaq: (TS28, RT-PCR)
- Ywhaz (tyrosine 3-monooxygenase/tryptophan 5-monooxygenase activation protein, zeta polypeptide): (TS28, RT-PCR)
- Zdbf2: (TS23, RNA in situ) PMID:21267068
- Zfp157: (TS24, knock-in reporter) PMID:23315963
- Zfp354a: (TS28, RT-PCR)
- Zfp36 (zinc finger protein 36): (TS28, RT-PCR)
- Zfp36l1: (TS28, RT-PCR)
- Zfp704: (TS22, knock-in reporter) PMID:17693064
- Zfp879: (TS23, RNA in situ) PMID:21267068
